Organism: Mus musculus
Source: PathWhiz, Enrichment Map gene sets
Note: members projected from human orthologs

Genes (6):
Cyp2b10, Cyp2c50, Cyp2c65, Cyp3a13, Cyp3a16, Ephx1

Pathway: Carbamazepine Metabolism Pathway
Identifier: PW000610
